# lupus nephritis

Organism: Homo sapiens
Source: Alliance of Genome Resources disease annotations
Evidence codes: IAGP association of genotype and phenotype; IDA direct assay; IEA electronic annotation; IEP expression pattern; IMP mutant phenotype

A glomerulonephritis that is characterized by inflammation of the kidneys resulting from systemic lupus erythematosus.

Associated genes (33):
- HLA-DQA1 (major histocompatibility complex, class II, DQ alpha 1): implicated, IAGP PMID:12651073
- CSF1 (colony stimulating factor 1): marker, IEP PMID:17659436
- VCAM1 (vascular cell adhesion molecule 1): marker, IEP PMID:22788914
- HLA-DRB1 (major histocompatibility complex, class II, DR beta 1): implicated, IAGP PMID:12651073
- TNFRSF1A (TNF receptor superfamily member 1A): marker, IEP PMID:10906156
- CFH (complement factor H): implicated, IAGP PMID:22171659
- TNFRSF11B (TNF receptor superfamily member 11b): marker, IEP PMID:21691937
- COL1A1 (collagen type I alpha 1 chain): marker, IEP PMID:21354048
- AGER (advanced glycosylation end-product specific receptor): implicated, IAGP PMID:22513366
- FCGR2A (Fc gamma receptor IIa): implicated, IAGP PMID:15004265
- CCL2 (C-C motif chemokine ligand 2): marker, IEP PMID:8558841 | implicated, IAGP PMID:15188361
- TLR9 (toll like receptor 9): implicated, IAGP PMID:20497632 | marker, IEP PMID:19578108
- CTLA4 (cytotoxic T-lymphocyte associated protein 4): implicated, IDA PMID:15146424
- OTUB1 (OTU deubiquitinase, ubiquitin aldehyde binding 1): marker, IEP PMID:22279542
- TNF (tumor necrosis factor): marker, IEP PMID:7750940
- C3 (complement C3): marker, IEP PMID:21888025
- EGF (epidermal growth factor): marker, IEP PMID:21354048
- CD40LG (CD40 ligand): implicated, IDA PMID:15693003; IMP PMID:12632425 | marker, IEP PMID:20726330
- MIR125A (microRNA 125a): marker via orthology, IEA based on Mir125a (Rno)
- CFB (complement factor B): marker, IEP PMID:21893562
- IFNG (interferon gamma): marker, IEP PMID:22764573 | implicated, IDA PMID:29925830
- TNFRSF1B (TNF receptor superfamily member 1B): implicated, IDA PMID:22846145
- ITGAM (integrin subunit alpha M): implicated, IAGP PMID:21719445
- MPO (myeloperoxidase): implicated, IAGP PMID:17896805
- APOC3 (apolipoprotein C3): marker, IEP PMID:17957542
- FCGR3A (Fc gamma receptor IIIa): implicated, IAGP PMID:17596285
- CRP (C-reactive protein): implicated, IDA PMID:15692982; IDA PMID:18852001; IAGP PMID:17596285
- IL1RN (interleukin 1 receptor antagonist): marker, IEP PMID:20538031
- SNRPE (small nuclear ribonucleoprotein polypeptide E): implicated, IDA PMID:15494537 | implicated via orthology, IEA based on Snrpe (Rno)
- PDCD1 (programmed cell death 1): implicated, IAGP PMID:15352422; IAGP PMID:15934088
- KLKB1 (kallikrein B1): implicated, IAGP PMID:19307730
- MBL2 (mannose binding lectin 2): implicated, IAGP PMID:24850777
- NR3C1 (nuclear receptor subfamily 3 group C member 1): marker, IEP PMID:17880936

Shown not to apply (2):
- TLR9 : not implicated, IAGP PMID:22787315
- CRP : not implicated, IDA PMID:20039408

Identifier: DOID:0080162
Synonyms: Lupus Glomerulonephritides; Lupus Glomerulonephritis; Lupus Nephritides; SLE nephritis; Systemic Lupus Erythematosus with Nephritis
Parent terms: is a nephritis; is a glomerulonephritis; is a systemic lupus erythematosus
